GO term: slow endocytic recycling
Species: Gallus gallus
Database: Gene Ontology annotations
Description: The directed movement of membrane-bounded vesicles from deep (non-peripheral) compartments endocytic compartments back to the plasma membrane where they are recycled for further rounds of transport.
Identifier: GO:0032458
Parent terms: is a endocytic recycling
Aspect: biological process
Evidence codes: IEA electronic annotation

Genes annotated directly (2):
- MICALL1 (MICAL like 1): involved in, IEA
- VPS13B (vacuolar protein sorting 13 homolog B): involved in, IEA
